# myotonic disease

Organism: Mus musculus
Source: Rat Genome Database disease ontology annotations
Evidence codes: IAGP association of genotype and phenotype; ISO sequence orthology

A muscular dystrophy that is characterized by progressive muscle wasting and weakness.

Genes annotated directly (6):
- Cnbp (cellular nucleic acid binding protein): ISO from CTD
- Dmpk (dystrophia myotonica-protein kinase): ISO from CTD PMID:24039817
- Mbnl1 (muscleblind like splicing regulator 1): IAGP from MouseDO
- Nkx2-5 (NK2 homeobox 5): ISO from CTD PMID:18084293
- Scn4a (sodium channel, voltage-gated, type IV, alpha): ISO from CTD; ISO from ClinVar PMID:10682917
- Stau1 (staufen double-stranded RNA binding protein 1): ISO from CTD PMID:27030674

Further genes annotated to more specific terms (6):
Clcn1 Hmgn2 Ldb3 Myh7 Pitx2 Rbfox2

Identifier: DOID:450
Synonyms: myotonic disorder; myotonic disorders; myotonic myopathies; myotonic myopathy
Parent terms: is a muscular disease; is a muscular dystrophy
Child terms with annotated genes: myotonic dystrophy type 2 (1); paramyotonia congenita of Von Eulenburg (1); myotonic dystrophy type 1 (5); myotonia congenita (3)
